# LBD domain binding

Organism: Canis lupus familiaris
Source: Gene Ontology annotations
Aspect: molecular function
Evidence codes: IEA electronic annotation

Binding to a protein's ligand binding domain (LBD) domain, found in nuclear receptors. In general, the LBDs consist of three layers comprised of twelve alpha-helices and several beta-strands that are organized around a lipophilic ligand-binding pocket.

Genes annotated directly: enables, IEA (5):
PROX1, CITED1, MED1, SPON1, CITED2

Identifier: GO:0050693
Synonyms: ligand binding domain binding
Parent terms: is a protein domain specific binding
